# palmitoyl-(protein) hydrolase activity

Organism: Candida albicans SC5314
Source: Gene Ontology annotations
Aspect: molecular function
Evidence codes: IBA biological aspect of ancestor

Catalysis of the reaction: palmitoyl-protein + H2O = palmitate + protein.

Genes annotated directly (2):
- CAALFM_C502400WA (palmitoyl-(protein) hydrolase): enables, IBA
- CAALFM_CR10500CA (uncharacterized protein): enables, IBA

Identifier: GO:0008474
Synonyms: palmitoyl-protein hydrolase activity; palmitoyl-protein thioesterase activity; palmitoyl-protein thiolesterase activity
Parent terms: is a thiolester hydrolase activity; is a palmitoyl hydrolase activity; is a catalytic activity, acting on a protein
